Compound: compound IV [PMID: 29351497]
Species: Homo sapiens
Database: Probes & Drugs

Targets (9):
- ALDH1A1 (aldehyde dehydrogenase 1 family member A1): biochemical pActivity 4.55
- FFP: biochemical pActivity 5.0
- KMT2A (lysine methyltransferase 2A): biochemical pActivity 4.9
- MAPT (microtubule associated protein tau): biochemical pActivity 4.4
- MEN1 (menin 1): biochemical pActivity 4.9
- PKM (pyruvate kinase M1/2): biochemical pActivity 4.85
- POLB (DNA polymerase beta): biochemical pActivity 4.55
- RGS17 (regulator of G protein signaling 17): inhibitor; biochemical pActivity 4.51
- TGR: biochemical pActivity 4.6
